TMSB15A
Homo sapiens, miEAA, NPInter mature

microRNAs (22):
hsa-miR-1265, hsa-miR-154-3p, hsa-miR-15b-3p, hsa-miR-19a-3p, hsa-miR-19b-1-5p, hsa-miR-301a-3p, hsa-miR-3155a, hsa-miR-320a-3p, hsa-miR-320b, hsa-miR-320c, hsa-miR-320d, hsa-miR-337-3p, hsa-miR-374a-3p, hsa-miR-376a-3p, hsa-miR-376b-3p, hsa-miR-424-3p, hsa-miR-484, hsa-miR-487a-3p, hsa-miR-548g-3p, hsa-miR-657, hsa-miR-671-3p, hsa-miR-891b
